spermatogenic failure 89
Mus musculus, Alliance of Genome Resources disease annotations

A spermatogenic failure characterized by severely reduced progressive motility of sperm that has material basis in homozygous or compound heterozygous mutation in the AK9 gene on chromosome 6q21.

Identifier: DOID:0070588
Synonyms: SPGF89
Parent terms: is a autosomal recessive disease; is a spermatogenic failure
Evidence codes: IEA electronic annotation

Associated genes (1):
- Ak9 (adenylate kinase 9): implicated via orthology, IEA based on AK9 (Hsa)
